# Hypoplastic frontal sinuses

Organism: Homo sapiens
Source: DisGeNET, all sources
Class: Finding

Score 0.1 to 0.3 (7):
- AGA (aspartylglucosaminidase)
- ALX3 (ALX homeobox 3)
- RUNX2 (RUNX family transcription factor 2)
- COL11A1 (collagen type XI alpha 1 chain)
- FLNA (filamin A)
- TRIM37 (tripartite motif containing 37)
- SFRP4 (secreted frizzled related protein 4)

UMLS: C1859682
